zinc ion transmembrane transport
Dictyostelium discoideum, Gene Ontology annotations

A process in which a zinc II ion is transported from one side of a membrane to the other by means of some agent such as a transporter or pore.

Identifier: GO:0071577
Synonyms: zinc II ion transmembrane transport; zinc ion membrane transport; zinc transmembrane transport
Parent terms: is a zinc ion transport; is a monoatomic cation transmembrane transport
Child terms with annotated genes: zinc ion import into organelle (2); zinc ion import across plasma membrane (1)
Aspect: biological process
Evidence codes: IBA biological aspect of ancestor; IEA electronic annotation

Genes annotated directly (1):
- zntB (zinc transporter): involved in, IEA

Genes annotated directly: involved in, IBA (7):
DDB_G0271672, DDB_G0273091, DDB_G0273809, DDB_G0281921, DDB_G0282067, DDB_G0283629, zntC

Further genes annotated to more specific terms (3):
- zntD (zinc transporter)
- DDB_G0291141 (cation diffusion facilitator family protein)
- DDB_G0269332 (cation diffusion facilitator family protein)
